# PAX8 (paired box 8)

Organism: Homo sapiens
Source: ChEA3 tissue library, circulatory
Content: genes co-expressed with the factor in samples of this tissue

Co-expressed genes (300):
KAAG1 WWC1 BAIAP2L1 PRSS22 TNNT1 KIRREL2 PHF21B HOXC13 NEUROG2 LSR LRRN4 MAPK8IP2 PDZK1IP1 MCIDAS EVPL GRB7 H2AB2 SFN RAB19 ASPNAT DMKN TERT BRSK2 CLDN1 HMSD
ARHGEF16 LBX1 RIPPLY2 GALNT14 WFDC2 C1QL4 PDZD4 CD70 SLCO4A1 HKDC1 H2AB3 KRT8 DDX27 USP43 RAP1GAP ADGRB1 UCN2 COL26A1 TP73 MNX1 ARHGEF5 PLEKHG4B NBEAP3 UGT2B7 SPINT2
VSTM1 MST1R ZIC2 LARGE2 OTX1 CAMSAP3 SACK1B S100A2 MANEAL ENTPD2 C19orf33 CSPG5 LHX1 HES6 DRC10 MT1JP FBXO2 EEF1A2 GJB3 MT1E CLPSL2 CDRT15P10 KCTD14 FBXL16 RTN4R
KISS1R CITED4 CAPSL RIMS3 CTAGE8 IRX2-DT LRTM2 GAD1 C1QL1 MAD2L2 CELSR3 PAX2 KIAA0319 IGFL1P1 PADI1 AP1M2 TMEM151A RASGEF1C RIPK4 RECQL4 RHEBL1 ENO1 INSM2 CELSR2 RARRES2P6
KRT16 KREMEN2 BEGAIN CDC42BPG OR2B6 NSUN5 ALOX12B NMU CRYBG2 MATN4 PKP3 TMEM40 ZBED10P PRKCZ HSD17B10 SLC48A1 RBM11 MAP7 NOTUM MTG2 SDC4 FAM241B S100A6 DBNDD2 NCOR1P1
ADORA1 GSS IFNLR1 IL22RA1 DNAI1 KRT32 GPR39 DNAAF3 HORMAD1 NETO1 HOXD11 CCNO LY6K RP11-149F8.3 B4GALNT1 UBE2S PROC KIF2C DLX1 CNFN CA10 CATSPERZ SACK1H PADI2 SYNGR3
FAM43B COCH GRIN2C TINAG PPFIA3 NELFCD GPR156 NUP210 CTSV FAM169A PKMYT1 TRAIP FBXO41 MYBL2 AC007325.4 RP11-173M1.5 CCNE1 SYP KRT18 HMGB2P1 TMEM191B KHDC1L CATSPERQ CDT1 CDK5R2
RPS6KA1 PSG9 HENMT1 FAM81A AC090945.1 CYP4F29P SEPTIN14P12 DCDC2 TMEM52 ZBED2 LA16C-60H5.7 SLC35H1 PRR5-ARHGAP8 GPRIN1 APOBEC3B E2F1 TRIML1 DDR1 PQBP1 CLPTM1L RBFA RHOF RP1-34B20.4 FAHD2B ADRM1
RBBP8 ABCA12 NUDT1 OVOL2 ANXA8 STRA13 GJB7 CYC1 TNFAIP2 GREP1 NRG2 ELFN1 ALKBH2 TIMM17B CNTROB BRD9 WDR62 SPDEF ZNF593 DLL3 RP13-726E6.2 CHMP1A RPL8 KCNN4 DUSP9
TRIM7 RHOV TOMM40 XK UBE2C SLC26A10P HSPBP1 FAM25A NMD3P1 MT2A AC013467.1 OR2W6P ELK1 CTNNBL1 ELF3 GLTPD2 CYBA BCL2L12 GALNS HNF1B CIB2 EXOC3 ACOT1 IGFL1 LRP5L
RP11-109N23.6 SMKR1 DDX19B E2F2 EBI3 ACTR5 TBC1D2 IRX5 ACD AKR7A3 ITPKA PDF PLP2 TUBB8B GPRC5D CTD-2331H12.5 RP11-392E22.9 GPR3 RRP9 F8A1 NCAPH2 RBAK-RBAKDN AHCY BP-2171C21.4 SYT8
HUS1B CTAGE4 C10orf55 CFAP144 OR2A7 STK32C PDRG1 CLDN9 NFS1 CORT TUBB8P7 LAGE3 PRR36 CTAGE15 DKKL1 ROPN1L KLHDC4 CDCA5 SPATA33 FAM156B LCN2 GALR2 PIMREG AC016292.3 RELB
